Therapeutic Target Database, clinical trial target

Drugs by highest clinical status
Phase 1: SAR443579

Function: Required for S phase entry of the cell cycle. {ECO:0000250}.
Synonyms: Protein D123; HT-1080; PZ32
Gene: CDC123
Target: Cell division cycle protein 123 (CDC123)
